Organism: Mus musculus
Source: miEAA, miRTarBase mature

microRNAs (4):
- mmu-miR-24-3p
- mmu-miR-3071-5p
- mmu-miR-3106-5p
- mmu-miR-325-3p

microRNA set: Frem3
